Dppa
Caenorhabditis elegans, Alliance of Genome Resources curated wild-type expression

embryonic cell

Identifier: WBbt:0006106
Parent terms: is a embryonic cell

Genes expressed here (3):
- fkh-2 (Forkhead box protein fkh-2): (Nematoda Life Stage, in situ reporter) PMID:11044397
- pal-1 (Homeobox protein pal-1): (Nematoda Life Stage, immunohistochemistry) PMID:11133155
- pes-1 (Forkhead box protein pes-1): (Nematoda Life Stage, in situ reporter) PMID:8162851
